# multicellular organismal-level iron ion homeostasis

Organism: Xenopus tropicalis
Source: Gene Ontology annotations
Aspect: biological process
Evidence codes: ISS sequence or structural similarity

A chemical homeostatic process involved in the maintenance of a steady state level of iron within extracellular body fluids, such as blood, xylem or phloem, of a multicellular organism. This is distinct from maintenance of cellular homeostasis, which occurs within a cell.

Genes annotated directly (1):
- cybrd1 (cytochrome b reductase 1): acts upstream of or within, ISS

Identifier: GO:0060586
Synonyms: multicellular organismal iron ion homeostasis
Parent terms: is a monoatomic cation homeostasis; is a inorganic ion homeostasis; is a multicellular organismal-level chemical homeostasis
